Organism: Homo sapiens
Source: Enrichr library huMAP
Set type: proteins that physically interact with the named protein or belong to its complex
Resource: http://proteincomplexes.org/

Genes (123):
- BTF3 (basic transcription factor 3)
- CALR (calreticulin)
- DDX47 (DEAD-box helicase 47)
- EBNA1BP2 (EBNA1 binding protein 2)
- EEF1A1 (eukaryotic translation elongation factor 1 alpha 1)
- EEF1B2 (eukaryotic translation elongation factor 1 beta 2)
- EEF1G (eukaryotic translation elongation factor 1 gamma)
- EEF2 (eukaryotic translation elongation factor 2)
- EIF1AX (eukaryotic translation initiation factor 1A X-linked)
- EIF2S1 (eukaryotic translation initiation factor 2 subunit alpha)
- EIF3B (eukaryotic translation initiation factor 3 subunit B)
- FAU (FAU ubiquitin like and ribosomal protein S30 fusion)
- FBL (fibrillarin rRNA 2'-O-methyltransferase)
- G3BP1 (G3BP stress granule assembly factor 1)
- G3BP2 (G3BP stress granule assembly factor 2)
- H1-0 (H1.0 linker histone)
- HNRNPC (heterogeneous nuclear ribonucleoprotein C)
- HNRNPU (heterogeneous nuclear ribonucleoprotein U)
- HSP90AB1 (heat shock protein 90 alpha family class B member 1)
- IGF2BP1 (insulin like growth factor 2 mRNA binding protein 1)
- MPG (N-methylpurine DNA glycosylase)
- MTHFD1 (methylenetetrahydrofolate dehydrogenase, cyclohydrolase and formyltetrahydrofolate synthetase 1)
- NAP1L1 (nucleosome assembly protein 1 like 1)
- NAP1L4 (nucleosome assembly protein 1 like 4)
- NAT10 (N-acetyltransferase 10)
- NOLC1 (nucleolar and coiled-body phosphoprotein 1)
- NOP10 (NOP10 ribonucleoprotein)
- NOP58 (NOP58 ribonucleoprotein)
- NPM1 (nucleophosmin 1)
- NPM3 (nucleophosmin/nucleoplasmin 3)
- NSUN2 (NOP2/Sun RNA methyltransferase 2)
- NUCLEOLIN (nucleolin multifunctional protein)
- PA2G4 (proliferation-associated 2G4)
- PABPC1 (poly(A) binding protein cytoplasmic 1)
- PES1 (pescadillo ribosomal biogenesis factor 1)
- PWP1 (PWP1 homolog, endonuclein)
- RACK1 (receptor for activated C kinase 1)
- RBM34 (RNA binding motif protein 34)
- RIOX2 (ribosomal oxygenase 2)
- RPF2 (ribosome production factor 2 homolog)
- RPL10 (ribosomal protein L10)
- RPL10A (ribosomal protein L10a)
- RPL11 (ribosomal protein L11)
- RPL12 (ribosomal protein L12)
- RPL13 (ribosomal protein L13)
- RPL13A (ribosomal protein L13a)
- RPL14 (ribosomal protein L14)
- RPL15 (ribosomal protein L15)
- RPL18 (ribosomal protein L18)
- RPL18A (ribosomal protein L18a)
- RPL21 (ribosomal protein L21)
- RPL22 (ribosomal protein L22)
- RPL23 (ribosomal protein L23)
- RPL23A (ribosomal protein L23a)
- RPL24 (ribosomal protein L24)
- RPL26 (ribosomal protein L26)
- RPL26L1 (ribosomal protein L26 like 1)
- RPL27 (ribosomal protein L27)
- RPL27A (ribosomal protein L27a)
- RPL3 (ribosomal protein L3)
- RPL30 (ribosomal protein L30)
- RPL31 (ribosomal protein L31)
- RPL32 (ribosomal protein L32)
- RPL34 (ribosomal protein L34)
- RPL35 (ribosomal protein L35)
- RPL35A (ribosomal protein L35a)
- RPL36 (ribosomal protein L36)
- RPL36AL (ribosomal protein L36a like)
- RPL37 (ribosomal protein L37)
- RPL37A (ribosomal protein L37a)
- RPL39 (ribosomal protein L39)
- RPL3L (ribosomal protein L3 like)
- RPL4 (ribosomal protein L4)
- RPL6 (ribosomal protein L6)
- RPL7 (ribosomal protein L7)
- RPL7A (ribosomal protein L7a)
- RPL8 (ribosomal protein L8)
- RPL9 (ribosomal protein L9)
- RPLP0 (ribosomal protein lateral stalk subunit P0)
- RPLP1 (ribosomal protein lateral stalk subunit P1)
- RPLP2 (ribosomal protein lateral stalk subunit P2)
- RPS10 (ribosomal protein S10)
- RPS11 (ribosomal protein S11)
- RPS12 (ribosomal protein S12)
- RPS13 (ribosomal protein S13)
- RPS14 (ribosomal protein S14)
- RPS15 (ribosomal protein S15)
- RPS15A (ribosomal protein S15a)
- RPS16 (ribosomal protein S16)
- RPS17 (ribosomal protein S17)
- RPS18 (ribosomal protein S18)
- RPS19 (ribosomal protein S19)
- RPS20 (ribosomal protein S20)
- RPS21 (ribosomal protein S21)
- RPS23 (ribosomal protein S23)
- RPS25 (ribosomal protein S25)
- RPS26 (ribosomal protein S26)
- RPS27 (ribosomal protein S27)
- RPS27A (ribosomal protein S27a)
- RPS29 (ribosomal protein S29)
- RPS3 (ribosomal protein S3)
- RPS3A (ribosomal protein S3A)
- RPS4X (ribosomal protein S4 X-linked)
- RPS5 (ribosomal protein S5)
- RPS6 (ribosomal protein S6)
- RPS7 (ribosomal protein S7)
- RPS8 (ribosomal protein S8)
- RPS9 (ribosomal protein S9)
- RPSA (ribosomal protein SA)
- RRBP1 (ribosome binding protein 1)
- RRP15 (ribosomal RNA processing 15 homolog)
- SERBP1 (SERPINE1 mRNA binding protein 1)
- SKIC3 (SKI3 subunit of superkiller complex)
- SLC25A5 (solute carrier family 25 member 5)
- SND1 (staphylococcal nuclease and tudor domain containing 1)
- SRP14 (signal recognition particle 14)
- SRPK1 (SRSF protein kinase 1)
- SSB (small RNA binding exonuclease protection factor La)
- SUPT16H (SPT16 homolog, facilitates chromatin remodeling subunit)
- TSR1 (TSR1 ribosome maturation factor)
- TUFM (Tu translation elongation factor, mitochondrial)
- YBX1 (Y-box binding protein 1)
- ZNF622 (zinc finger protein 622)

Set: RPL19
